Organism: Arabidopsis thaliana
Source: Gene Ontology annotations
Aspect: biological process
Evidence codes: IDA direct assay

Genes annotated directly (4):
- AT4G24840 (oligomeric golgi complex subunit-like protein): involved in, IDA PMID:25541219
- EXO70A1: involved in, IDA PMID:25541219; IDA PMID:27801942
- AT1G21810 (filament-like protein (DUF869)): acts upstream of or within, IDA PMID:25541219 | involved in, IDA PMID:25541219
- AT3G05270 (filament-like protein (DUF869)): acts upstream of or within, IDA PMID:25541219

GO term: regulation of exocyst localization
Any process that modulates the localization of exocysts. An exocyst is a protein complex peripherally associated with the plasma membrane that determines where vesicles dock and fuse.
Identifier: GO:0060178
Synonyms: regulation of exocyst localisation
Parent terms: is a regulation of localization
Regulates: regulates exocyst localization
